Transcription factor: TBL1X (transducin beta like 1 X-linked)
Species: Homo sapiens
Database: TFLink, small-scale evidence

Targets (1):
- MYC (MYC proto-oncogene, bHLH transcription factor): inferred by curator [TRRUST]; PMID 29087512, 20493879
